Organism: Candidozyma auris
Source: Gene Ontology annotations
Aspect: molecular function
Evidence codes: IEA electronic annotation

Genes annotated directly (1):
- B9J08_003488: enables, IEA

GO term: crossed form four-way junction DNA binding
Binding to a DNA segment containing the crossed form of a four-way junction, also known as a Holliday junction, a structure where two DNA double strands are held together by reciprocal exchange of two of the four strands, one strand each from the two original helices. The crossed form of a four-way junction cannot be diagrammed without any of the strands crossing over, and instead contains a single crossover between two of the strands.
Identifier: GO:0000402
Synonyms: crossed form Holliday junction binding
Parent terms: is a four-way junction DNA binding
